Organism: Danio rerio
Source: Alliance of Genome Resources curated wild-type expression
Aspect: zebrafish anatomy

Genes expressed here (16):
- alox12 (arachidonate 12-lipoxygenase): (Hatching:Long-pec, immunohistochemistry) PMID:22143766
- anos1a (anosmin 1a): (Hatching:Long-pec, RNA in situ) PMID:10585565
- cpa6 (carboxypeptidase A6): (Hatching:Long-pec, RNA in situ) PMID:20885977; (Pharyngula:High-pec, RNA in situ) PMID:20885977
- esrp1 (epithelial splicing regulatory protein 1): (Larval:Protruding-mouth, RNA in situ) PMID:33234718; (Hatching:Long-pec, RNA in situ) PMID:33234718
- esrp2 (epithelial splicing regulatory protein 2): (Hatching:Long-pec, RNA in situ) PMID:33234718; (Larval:Protruding-mouth, RNA in situ) PMID:33234718
- irf6 (interferon regulatory factor 6): (Larval:Protruding-mouth, RNA in situ) PMID:33234718; (Hatching:Long-pec, RNA in situ) PMID:33234718
- macc1 (MET transcriptional regulator MACC1): (Hatching:Long-pec, RNA in situ) PMID:23559552
- ndnf (neuron-derived neurotrophic factor): (Hatching:Long-pec, RNA in situ) PMID:23559552
- pax4 (paired box 4): (Larval:Day 4, RNA in situ) PMID:23016906; (Larval:Protruding-mouth, RNA in situ) PMID:23016906
- pitx1 (paired-like homeodomain 1): (Hatching:Long-pec, RNA in situ) PMID:18486365; (Pharyngula:High-pec, RNA in situ) PMID:18486365; 7 more
- pitx2 (paired-like homeodomain 2): (Segmentation:26+ somites, RNA in situ) PMID:18486365; (Segmentation:14-19 somites, RNA in situ) PMID:18486365; 9 more
- prdm16 (PR domain containing 16): (Hatching:Pec-fin, RNA in situ) PMID:23109401
- shha (sonic hedgehog signaling molecule a): (Hatching:Long-pec, RNA in situ) PMID:21093584; (Hatching:Long-pec, RNA in situ) PMID:26553192
- tbx22 (T-box transcription factor 22): (Pharyngula:Prim-25, RNA in situ) PMID:19418442
- vgll2a (vestigial-like family member 2a): (Pharyngula:Prim-25, RNA in situ) PMID:21741961
- zgc:92360 (zgc:92360): (Hatching:Long-pec, RNA in situ) PMID:23559552

Structure: stomodeum
Anterior part of the embryonic alimentary canal formed as an invagination of the ectoderm; the future mouth.
Identifier: ZFA:0001290
Parent terms: is a anatomical entity; is a surface structure; part of gut; part of oral region
